# Alopecia totalis

Organism: Homo sapiens
Source: DisGeNET, all sources
Class: Disease or Syndrome

Score 0.1 to 0.3 (4):
- NFKB2 (nuclear factor kappa B subunit 2)
- GJB6 (gap junction protein beta 6)
- MBTPS2 (membrane bound transcription factor peptidase, site 2)
- RIPK4 (receptor interacting serine/threonine kinase 4)

Score below 0.1, mostly text-mined (9):
- VDR (vitamin D receptor)
- AIRE (autoimmune regulator)
- HLA-DRB1 (major histocompatibility complex, class II, DR beta 1)
- IL1RN (interleukin 1 receptor antagonist)
- KCNJ4 (potassium inwardly rectifying channel subfamily J member 4)
- HIRA (histone cell cycle regulator)
- NUDT15 (nudix hydrolase 15)
- WDR11 (WD repeat domain 11)
- RBM45 (RNA binding motif protein 45)

UMLS: C0263504
